PBK (Homo sapiens): relations recorded in MSigDB transcription factor motif sets

PBK has its expression controlled by ATP12A; GFI1; RUNX1; STAT4; STAT5A.